Organism: Homo sapiens
Source: Harmonizome dataset DISEASES Experimental Gene-Disease Association Evidence Scores
Set type: disease
Association: gene-disease associations by integrating evidence from experimental studies
Measurement: genetic association by data aggregation from genome-wide association and other genetic association studies

Genes (11):
- HBG1 (hemoglobin subunit gamma 1)
- HBS1L (HBS1 like translational GTPase)
- BCL11A (BCL11 transcription factor A)
- APIP (APAF1 interacting protein)
- SLC22A23 (solute carrier family 22 member 23)
- CTH (cystathionine gamma-lyase)
- TSPYL4 (TSPY like 4)
- AGTR2 (angiotensin II receptor type 2)
- IFRD1 (interferon related developmental regulator 1)
- AHRR (aryl hydrocarbon receptor repressor)
- SLC8A3 (solute carrier family 8 member A3)

Gene list: autosomal genetic disease
A monogenic disease that is caused by a mutation in a single gene on one of the non-sex chromosomes. (Human Disease Ontology, DOID_0050739)
